GO term: SUMO activating enzyme complex
Species: Dictyostelium discoideum
Database: Gene Ontology annotations
Description: A conserved heterodimeric complex with SUMO activating enzyme activity.
Identifier: GO:0031510
Synonyms: SAE; SUMO E1 activator enzyme complex
Parent terms: is a nuclear protein-containing complex; is a catalytic complex
Aspect: cellular component
Evidence codes: IBA biological aspect of ancestor; ISS sequence or structural similarity

Genes annotated directly (2):
- sae1 (sumo-activating enzyme subunit 1): part of, ISS; IBA
- uba2 (sumo-activating enzyme subunit 2): part of, ISS; IBA
